Set: protein transmembrane transport
Species: Homo sapiens
Database: Harmonizome dataset GO Biological Process Annotations 2015
Description: The directed movement of a protein across a membrane by means of some agent such as a transporter or pore. (Gene Ontology, GO_0071806)
Link: http://amigo.geneontology.org/amigo/term/GO:0071806
Set type: biological process

Genes (45):
AKT2, AZGP1, C2CD5, CHCHD4, DNLZ, GPIHBP1, HSP90AA1, HSPA4, LONP2, MCL1, NDUFA13, PAM16, PEX1, PEX10, PEX12, PEX14, PEX16, PEX19, PEX2, PEX26, PEX3, PEX5, PEX5L, PEX6, PEX7,
RAB8B, RTN2, SAMM50, SEC61G, SEC63, SRP54, TIMM10, TIMM17A, TIMM17B, TIMM21, TIMM22, TIMM23, TIMM44, TIMM9, TOMM20, TOMM22, TOMM40, TOMM7, TOMM70, ZFAND2B
